# PMC5728719-elife-28415-fig2-data1.xlsx-15 Front V 15 Trailer DE Dn txt-Name

Organism: Homo sapiens
Source: Enrichr library Rummagene signatures
Set type: gene sets mined from supplementary tables of open-access papers
Resource: https://rummagene.com/

Labelled down (297):
MAP1B, TNNT3, SSC4D, FGD4, MOXD1, CRHR1, DAGLA, AGR3, GLRB, GPR157, MUC13, COL9A3, ST18, COL8A1, SOX2, INSC, CA12, F7, CDH22, ZBBX, CACNA2D3, IL1RAPL1, TMC5, GRID2, NEUROD1,
CHRNA3, PPP2R2C, CHRNB4, PLEKHS1, GPM6A, LAMP3, FGF10, GALNT17, SCGN, BAIAP2L2, MATN1, RUNDC3A, NFASC, NTN3, GAP43, FOXN4, PLEKHG5, CRYAB, CBLN4, FOXG1, BRINP2, KATNAL2, OPRD1, DOCK8, PLCXD1,
MAMDC2, GABRR3, DACT2, BRICD5, ADAMTS2, CCDC60, CHGA, NTRK1, HES6, HMGCS2, CYSLTR1, BTBD17, CDH10, NECAB1, ADGRB3, FSD2, TMEM163, ADAMTS13, TLX2, FAM163B, TRAPPC3L, MOB3C, SRRM3, PDE4DIP, DTX4,
USH1G, NRXN3, OPN3, CDH12, RTN4R, CHRNA1, GABRB3, CCDC170, EPHA4, CRYBB1, CLCA2, HRH3, SLC12A3, COL17A1, GPR119, KIT, BPIFB4, CSMD3, CERKL, EYA4, SPIRE2, ELF3, GPR37L1, SACK1B, MAP1A,
NTSR1, SGIP1, SSTR3, MLANA, FOXD1, SLC12A1, GPR20, ACACB, FHAD1, SLCO4A1, CORIN, MMD2, SRMS, MYRIP, TENT5D, SEMA6B, SAMD5, PTH, HMX2, NT5C1A, IGSF11, CRYBA4, HS3ST4, CHRNA10, ATP10B,
TAGLN3, LOX, WSCD2, PNPLA2, KIF19, LCAT, NEFH, NEUROD4, PLP1, LINC02210-CRHR1, SLC7A14, STK32C, TSGA10, OTOR, NIPAL4, PDE6H, NCALD, KLF9, ADAMTS20, TAFA1, DNASE2, NRG2, ELAVL2, GCNT4, LRRN2,
ZIC1, PRKG2, PPFIA4, SEMA7A, GALNT9, MYO1H, ASS1, TNFRSF19, SYT16, ADAMTSL1, GRB14, XRRA1, PJVK, FGF16, RGS1, SHC4, VEGFD, RSPO3, PPM1J, MEP1B, TRPM3, ELAVL4, HCK, ASTN1, RHOBTB3,
CAPS2, PPP1R17, KCNK3, SMPD3, PSCA, SHOC1, SYT7, GADL1, LRRC17, SEZ6L, SELP, RGSL1, IL20RA, NEB, GFRAL, TNFRSF13B, FRMPD1, TLR4, BPIFB3, MGAT5B, LMX1A, COL15A1, FCER2, GABRR2, AR,
RIN3, GFRA2, NRIP3, GPD1, NYAP2, TMEM132E, CRNN, LTK, PPP1R1C, KCNK5, GOLGA7B, GRIN1, CAV3, BATF, NOL4, HBG1, MYT1, CFAP52, SLC29A4, MAPK8IP1, OPRL1, CREB3L3, KCNQ3, SCG3, PIGR,
KIAA1755, NOS1, MAPK10, EFHB, SLC1A3, WNT7B, PROK2, CALB1, WDFY4, LMX1B, GNA14, SLC26A6, UMODL1, PRDM12, LPAR3, FAM3B, SLC6A1, AOAH, SFRP5, DMRTB1, CALHM5, AFF3, GAL3ST1, PADI1, RAI1,
HBG2, KLHL40, CDH7, POU4F3, PADI3, ADGRB1, USH1C, HMX1, TRPV3, MLC1, SOX10, NKD1, NRCAM, WFIKKN2, STAC, NHLH1, IGSF9, KCNS2, GNG13, TRARG1, STMN2, NALF2, BRINP3, MID2, ATP7B,
FMN2, TEKT2, CCDC180, AMIGO3, TRPC7, PKDCC, RSAD2, GABRE, RFX8, TMEM132B, IL2RG, ADAM19, SYNDIG1L, MGST2, CRACDL, ISM1, GDF10, SPTLC3, SAMSN1, NR2E3, SLC24A2, EDNRB

Study: PMC5728719
